Hyporeflexia of lower limbs
Homo sapiens, Human Phenotype Ontology gene annotations

Reduced intensity of muscle tendon reflexes in the lower limbs. Reflexes are elicited by stretching the tendon of a muscle, e.g., by tapping.

Identifier: HP:0002600
Synonyms: Hyporeflexia in lower limbs; Hyporeflexia of the lower limbs; Hyporeflexia, lower limbs; Hyporeflexia/areflexia in lower limbs
Parent terms: is a Hyporeflexia; is a Abnormality of the lower limb
Child terms with annotated genes: Decreased Achilles reflex (14); Decreased patellar reflex (13)

Genes with this phenotype in their diseases (28):
- PRKCG (protein kinase C gamma): Spinocerebellar ataxia type 14 (ORPHA:98763, occasional)
- INPP4A (inositol polyphosphate-4-phosphatase type I A): neurodevelopmental disorder with growth impairment, quadriparesis, and poor or absent speech (OMIM:621354, 3/26)
- SPTAN1 (spectrin alpha, non-erythrocytic 1): neuronopathy, distal hereditary motor, autosomal dominant 11 (OMIM:620528, 5/5)
- ADSS1 (adenylosuccinate synthase 1): myopathy, distal, 5 (OMIM:617030, 4/4)
- ATL3 (atlastin GTPase 3): neuropathy, hereditary sensory, type 1F (OMIM:615632)
- MAG (myelin associated glycoprotein): hereditary spastic paraplegia 75 (OMIM:616680)
- STIM1 (stromal interaction molecule 1): myopathy, tubular aggregate, 1 (OMIM:160565)
- PTCRA (pre T cell antigen receptor alpha): immunodeficiency 126, susceptibility to (OMIM:620931, 1/1)
- LDB3 (LIM domain binding 3): myofibrillar myopathy 4 (OMIM:609452)
- RAB3A (RAB3A, member RAS oncogene family): Spinocerebellar ataxia 52 (OMIM:621535, 1/8)
- MYOT (myotilin): myofibrillar myopathy 3 (OMIM:609200)
- BICD2 (BICD cargo adaptor 2): autosomal dominant childhood-onset proximal spinal muscular atrophy with contractures (OMIM:615290, 9/17)
- FASTKD2 (FASTK mitochondrial RNA regulator 2): combined oxidative phosphorylation deficiency 44 (OMIM:618855, 1/3)
- DES (desmin): myofibrillar myopathy 1 (OMIM:601419)
- PMP22 (peripheral myelin protein 22): Charcot-Marie-Tooth disease type 1E (ORPHA:90658, frequent)
- LMNA (lamin A/C): Autosomal recessive Emery-Dreifuss muscular dystrophy (ORPHA:98855, very frequent)
- ATP6AP2 (ATPase H+ transporting accessory protein 2): X-linked intellectual disability, Hedera type (ORPHA:93952, frequent)
- KLC2 (kinesin light chain 2): Spastic paraplegia-optic atrophy-neuropathy syndrome (ORPHA:320406, frequent)
- FLRT1 (fibronectin leucine rich transmembrane protein 1): Spastic paraplegia-optic atrophy-neuropathy syndrome (ORPHA:320406, frequent)
- SCN4A (sodium voltage-gated channel alpha subunit 4): paramyotonia congenita of Von Eulenburg (OMIM:168300, 1/1)
- HSPB8 (heat shock protein family B (small) member 8): neuronopathy, distal hereditary motor, type 2A (OMIM:158590)
- GAN (gigaxonin): giant axonal neuropathy 1 (OMIM:256850)
- FLNC (filamin C): FLNC-related handgrip and calf weakness-distal myopathy (ORPHA:63273, very frequent)
- HSPB1 (heat shock protein family B (small) member 1): neuronopathy, distal hereditary motor, type 2B (OMIM:608634)
- SPTLC2 (serine palmitoyltransferase long chain base subunit 2): neuropathy, hereditary sensory and autonomic, type 1C (OMIM:613640, 2/2)
- RUBCN (rubicon autophagy regulator): autosomal recessive spinocerebellar ataxia 15 (OMIM:615705, 1/3)
- NDC1 (NDC1 transmembrane nucleoporin): neurodevelopmental disorder with achalasia, polyneuropathy, and alacrima (OMIM:621328, 2/6)
- IFRD1 (interferon related developmental regulator 1): Spinocerebellar ataxia type 18 (ORPHA:98771, frequent)

Further genes annotated to more specific terms (18):
ATP9A BAG3 COX18 DYNC1H1 DYSF FBLN5 FBXO38 GDAP1 HADHA HADHB IBA57 MPV17 MTPAP MYH14 PDK3 PNPLA6 PPP2R5C REEP1
